Organism: Homo sapiens
Source: ChEA3 tissue library, retina
Content: genes co-expressed with the factor in samples of this tissue

Co-expressed genes (300):
DUSP1, GADD45B, FOS, CEBPD, RHOB, JAG1, NDFIP2, IER2, MAP3K5, FCGBP, KLF9, PRX, FAM174A, PRSS8, A2M, ABCA8, WLS, ITPR2, TOB1, HTRA1, KCNK1, PIK3IP1, PDE8A, NR4A1, GSN,
NOX4, PPP1R3C, MMP28, DEFB1, IL13RA1, VAV3, CRYAB, IRF2BP1, ARHGAP10, KIFC3, SLC16A6, HIPK3, TMT1A, RNF144B, SLC25A25, LY75-CD302, AC090094.1, EDNRB, SNTB2, OR5P3, CLDN17, LIFR, PPP1R37, LGALS3, JUN,
IL20RA, NCOA7, KLK5, KIF16B, CLIC5, COQ10B, DHX16, ANKRD42, ITPKC, PDCD4, SCARA5, PLAAT2, CP, FSCN2, ULK4, HTR4, CLU, SIGLEC1, DISC1, NBL1, PLPP1, TENT5B, GLUL, TRAJ38, IDE,
CEP112, EGF, HAGH, GUCY2F, ASPH, BCL6, AQP4, TLR1, RASD1, AC007389.1, ALKBH5, RBP3, BANP, STAT3, IFITM3, KB-226F1.4, ALOX15B, TBC1D10A, EML2, PODXL, KCNH5, HPS5, DDIT4, KREMEN2, SYDE2,
TRAJ26, EVA1C, AMFR, PNRC1, PCDH15, PPP3CC, CH507-152C13.3, C1orf141, SERPINA5, CLUL1, MTCL1, ALDH1L1, KRT17, VCAM1, CNFN, CSRNP1, ITGB2, MT1A, MGAT1, TRAJ19, CD14, JDP2, APLP2, KCTD9P4, RABGEF1,
IFITM1, EVI5, STOM, SDR16C5, PGM2, OTOGL, IL6ST, KRT23, FSIP1, IGHV1-3, TMEM107, RP11-382M14.1, BCO2, STAT5A, PLSCR4, SH3TC2, PI3, RASSF2, GUCA1B, GALK2, TTC39C, VWA8, DNAH7, GDF10, FGFBP1,
YBX3, CLTB, EHF, THSD1, ARSG, GBP2, NME3, RP11-559N14.6, FCN3, TRAJ39, SPARCL1, PEX14, UCKL1, AC011330.5, SERPINB1, TRAV20, DMD, STPG2, OMA1, DNAJC5, TRAJ45, FGF1, SMC4P1, SPTBN5, OSM,
TRAJ44, RGS9, ZNF394, TRDN, OR5P1P, HLA-E, SETD3, RP11-707M1.1, LRRK2, HOPX, BNIP2, TRAJ42, PYGL, PRELID2, RP11-235E17.2, HTR2A, TASP1, MTA2, MNDA, GLUD1, AQP3, SERPINB5, PDE4D, KLHL34, KLF5,
AL356053.1, AC007387.2, RP11-597M17.3, RELL1, SOWAHC, IFITM2, NDNF, PDE6A, CCDC7, RP4-791K14.2, MT1X, EDN3, LRRC39, CHST2, TRAJ46, CH17-212P11.5, TRIM29, SLC34A1, OGFOD3, TRAJ24, ANXA8, TRAJ13, CT45A11P, CEACAM4, CFAP410,
SLC4A7, RP11-483E23.5, DIRAS3, ANKS3, TRAJ23, U47924.6, CD163, BAG1, OR4A16, RIMS2, OXLD1, AVPR1A, GALNT15, CSF2RB, DUSP10, MPZL2, IFNGR1, VWFP1, ITM2B, FOXC1, ZNF544, TRAJ17, TF, GIMAP1-GIMAP5, HECTD1,
MAP3K8, ZNF886P, UGT1A3, SAG, DGKE, GOLGA3, CEACAM16, IRF4, RP11-99E15.3, ETS2, RP4-673D20.4, ZDHHC2, SLPI, AVPI1, MDFIC, ST6GALNAC1, SERPINA3, TRAJ12, CA2, CRYAA, EHD4, DUSP23, GJB5, RP5-1136G13.1, PINK1,
GLTPD2, PLEKHF2, CLPB, NSMCE3, DNAJB4, PBXIP1, TRAJ20, AC016907.2, FAM169A, POU5F1P7, TRAJ5, SFMBT2, EGLN1, RP11-9M16.3, F13A1, CNGA1, PPL, BCL2L13, IRF6, SLC2A3, FKBP5, ROM1, RP11-61L23.2, PFKFB2, EGLN3

Transcription factor: JUNB (JunB proto-oncogene, AP-1 transcription factor subunit)
